microRNA set: positive regulation of cardiac muscle hypertrophy in response to stress (GO:1903244)
Species: Mus musculus
Database: miEAA, GO Annotations mature

microRNAs (8):
- mmu-miR-155-5p
- mmu-miR-17-5p
- mmu-miR-199a-5p
- mmu-miR-20a-5p
- mmu-miR-214-3p
- mmu-miR-34a-5p
- mmu-miR-34b-5p
- mmu-miR-34c-5p
